Organism: Homo sapiens
Source: Probes & Drugs

Targets (6):
- MAPT (microtubule associated protein tau): biochemical pActivity 4.6
- HPGD (15-hydroxyprostaglandin dehydrogenase): biochemical pActivity 4.5
- CYP3A4 (cytochrome P450 family 3 subfamily A member 4): biochemical pActivity 5.85
- CYP2C19 (cytochrome P450 family 2 subfamily C member 19): biochemical pActivity 5.7
- KDM4E (lysine demethylase 4E): biochemical pActivity 4.5
- CYP1A2 (cytochrome P450 family 1 subfamily A member 2): biochemical pActivity 5.55

Compound: WAY-325434
